Organism: Mus musculus
Source: Mouse Genome Informatics, Mammalian Phenotype annotations of single-gene genotypes

Genes whose perturbation gives this phenotype (3):
- Otud7b (OTU domain containing 7B): Otud7b<tm1Dgen>/Otud7b<tm1Dgen> PMID:23334419
- Pkn1 (protein kinase N1): Pkn1<tm1Kik>/Pkn1<tm1Kik> PMID:23223530
- Sppl2a (signal peptide peptidase like 2A): Sppl2a<chompB>/Sppl2a<chompB> PMID:23267013

Phenotype: decreased activation-induced B cell apoptosis
decreased frequency of B cell apoptosis that occurs upon engagement of either the B cell receptor or CD40, but not both; the engagement leads to expression of fas or related receptors that make the B cell susceptible to fas-ligand mediated death
Identifier: MP:0010675
Synonyms: decreased activated B cell apoptosis; decreased activation-induced B-cell apoptosis; decreased activation-induced cell death of B cells; decreased activation-induced cell death of B lymphocytes; decreased activation-induced cell death of B-cells; decreased activation-induced cell death of B-lymphocytes
Parent terms: is a decreased apoptosis; is a abnormal activation-induced B cell apoptosis
